# carbohydrate derivative metabolic process

Organism: Dictyostelium discoideum
Source: Gene Ontology annotations
Aspect: biological process
Evidence codes: IEA electronic annotation; ISS sequence or structural similarity

The chemical reactions and pathways involving carbohydrate derivative.

Genes annotated directly (1):
- alrC (aldo-keto reductase): acts upstream of or within, ISS

Genes annotated directly: involved in, IEA (4):
cda DDB_G0268786 DDB_G0286603 gpi

Further genes annotated to more specific terms (261):
cf45-1, thyB, DDB_G0281789, alyB, g6pd-1, atp1, pgkA, thyA, DDB_G0286315, DDB_G0279825, DDB_G0279747, gnt5, pyr4, pigM, dak, vatB, DDB_G0271376, DDB_G0268754, naglu, DDB_G0277051, ugpB, udkD, g6pd-2, gnpda1, udkA,
DDB_G0293492, prsA, udkC, fut5, alg6, alg2, DDB_G0268194, DDB_G0280145, DDB_G0268360, nagA, pigQ, DDB_G0288723, DDB_G0282011, DDB_G0270282, gnt13, udpB, smlA, DDB_G0275917, purA, stt3, atp5O, DDB_G0269678, wbp1, pfkA, gnt10,
atp6, ctps, uprt, DDB_G0293170, DDB_G0284423, DDB_G0270184, itpa, fut1, DDB_G0275039, nagB1, ctbsA, DDB_G0268168, tgds, DDB_G0269560, mpgB, gnt4, fut4, DDB_G0272484, DDB_G0278551, mpi, pdsA, pyr1-3, DDB_G0276439, purN, DDB_G0279173,
ndkM, tkt-1, pigX, cf50-2, gna1, pigW, DDB_G0268136, pyk, ada, DDB_G0280371, pde7, atp9, gnt3, gpdA, purD, alyC, gnt12, acrA, pigH, alg1, DDB_G0280831, DDB_G0281523, enoA, nagD, DDB_G0292918,
DDB_G0268036, pgl, DDB_G0291478, pigB, pmmB, gnt8, DDB_G0284391, snfA, tkt-2, pigS, fut3, purL, alg11, DDB_G0274291, pspA, DDB_G0275179, gnt11, purF, nagE, adi1, atp5C1, tal, DDB_G0293580, atp5b, parG,
DDB_G0288981, gcA, DDB_G0284395, pgmB, adkB, gnt9, dtymk, gmkA, tpiA, mpgA, DDB_G0284393, guaB, spyA, DDB_G0270192, gnd, dut, uppA, alyA, atp5D, prsC, sahA, ndkC-2, dgtB, ctnA, alg12,
gnt7, fut9, alg10, dpm2-2, DDB_G0283015, DDB_G0274181, aprt, alg7, enoB, DDB_G0276661, atp5e, pigC, DDB_G0276251, pigL, acaA, DDB_G0275853, dgk, rpiA, prsB, udpA, DDB_G0290221, fut7, DDB_G0286759, alg8, ost3,
dpm2-1, DDB_G0288293, cf50-1, purB, pigK, DDB_G0291524, fba, pigA, pigO, ugt1, udkB, gpmA, alg3, adk, DDB_G0293566, DDB_G0274831, DDB_G0271830, DDB_G0286085, DDB_G0283951, rpe, pyr56, smp3, pigN, uap1, glk,
DDB_G0279279, nagB, fut11, ggtA, sgcA, nagC, gnt15, hprT, DDB_G0276253, pigF, fut2, DDB_G0280891, ndkC-1, fut8, rft1, guaA, iunH, dolpp1, DDB_G0278473, alg9, DDB_G0272006, ost2, DDB_G0283309, DDB_G0289045, fpgt,
DDB_G0282603, alfA, gmd, fut6, ost1, purC/E, DDB_G0270074, dpm3, DDB_G0268520, DDB_G0279053, swp1, modA, vatA, amdA, pscA, fut10, DDB_G0282759, ost4, gpt1, DDB_G0287985, dgtA, purH, pmmA, alyD-2, alyD-1,
adkA, DDB_G0292546, DDB_G0272785, DDB_G0285145, midA, gnt6, DDB_G0284915, DDB_G0271120, gnt14, pyrK, gnt2

Identifier: GO:1901135
Synonyms: carbohydrate derivative metabolism
Parent terms: is a metabolic process
Child terms with annotated genes: fructose 6-phosphate metabolic process (1); fructose 2,6-bisphosphate metabolic process (2); aminoglycan metabolic process (23); amino sugar metabolic process (13); pentose-phosphate shunt, oxidative branch (4); glycoprotein metabolic process (76); nucleoside metabolic process (22); nucleotide-sugar metabolic process (20); 2'-deoxyribonucleotide metabolic process (12); glycoside metabolic process (4); glyceraldehyde-3-phosphate metabolic process (4); ribose phosphate metabolic process (73); fructose 1,6-bisphosphate metabolic process (2); glucose 6-phosphate metabolic process (14); alditol phosphate metabolic process (3); carbohydrate derivative catabolic process (54); carbohydrate derivative biosynthetic process (172); liposaccharide metabolic process (29)
